# protein-N(PI)-phosphohistidine-fructose phosphotransferase system transporter activity

Organism: Escherichia coli K-12
Source: Gene Ontology annotations
Aspect: molecular function
Evidence codes: IBA biological aspect of ancestor; IDA direct assay; IEA electronic annotation; NAS non-traceable author statement

Catalysis of the PEP-dependent, phosphoryl transfer-driven transport of substances across a membrane. The transport happens by catalysis of the reaction: protein N-phosphohistidine + fructose(out) = protein histidine + fructose phosphate(in). This differs from primary and secondary active transport in that the solute is modified during transport.

Genes annotated directly (1):
- fruB (fructose-specific PTS multiphosphoryl transfer protein FruB): enables, IDA PMID:7006754; IBA

Genes annotated directly: enables, IEA (6):
frvB mngA fruA fryB frwD frwB

Complexes and other annotated entities (3):
- Fructose-specific enzyme II complex: enables, IDA PMID:8626640
- Frv fructose-like enzyme II complex: enables, NAS PMID:8019415
- Frw fuctose-like enzyme II complex: enables, NAS PMID:7773398

Identifier: GO:0022877
Synonyms: fructose PTS transporter activity
Parent terms: is a fructose transmembrane transporter activity; is a protein-N(PI)-phosphohistidine-carbohydrate phosphotransferase activity
